GO term: regulation of DNA damage checkpoint
Species: Sus scrofa
Database: Gene Ontology annotations
Description: Any process that modulates the frequency, rate or extent of a DNA damage checkpoint.
Identifier: GO:2000001
Parent terms: is a regulation of cellular response to stress; is a regulation of cell cycle checkpoint
Regulates: regulates DNA damage checkpoint signaling
Child terms with annotated genes: regulation of mitotic DNA damage checkpoint (2); negative regulation of DNA damage checkpoint (1); positive regulation of DNA damage checkpoint (3)
Aspect: biological process
Evidence codes: IBA biological aspect of ancestor; IEA electronic annotation

Genes annotated directly (2):
- ETAA1 (ETAA1 activator of ATR kinase): involved in, IBA; IEA
- WDR76 (WD repeat domain 76): involved in, IBA

Genes annotated directly: involved in, IEA (4):
CRY1, FEM1B, NEK1, RFWD3

Further genes annotated to more specific terms (4):
- CCAR2 (cell cycle and apoptosis regulator 2)
- MAP3K20 (mitogen-activated protein kinase kinase kinase 20)
- PPP1R10 (protein phosphatase 1 regulatory subunit 10)
- TTI1 (TELO2 interacting protein 1)
